microRNA set: TAGLN
Species: Homo sapiens
Database: miEAA, miRTarBase mature

microRNAs (30):
- hsa-miR-1249-5p
- hsa-miR-128-3p
- hsa-miR-129-5p
- hsa-miR-1321
- hsa-miR-149-3p
- hsa-miR-2682-5p
- hsa-miR-26b-5p
- hsa-miR-3184-5p
- hsa-miR-34b-5p
- hsa-miR-3714
- hsa-miR-423-5p
- hsa-miR-449c-5p
- hsa-miR-4510
- hsa-miR-4728-5p
- hsa-miR-4739
- hsa-miR-4756-5p
- hsa-miR-486-3p
- hsa-miR-6127
- hsa-miR-6129
- hsa-miR-6130
- hsa-miR-6133
- hsa-miR-6762-5p
- hsa-miR-6785-5p
- hsa-miR-6797-5p
- hsa-miR-6845-5p
- hsa-miR-6883-5p
- hsa-miR-7-5p
- hsa-miR-8055
- hsa-miR-8081
- hsa-miR-9-5p
